Organism: Mus musculus
Source: miEAA, GO Annotations indirect mature

microRNAs (2):
mmu-miR-124-3p, mmu-miR-140-5p

microRNA set: L-serine ammonia-lyase activity (GO:0003941)
